Disease: mitochondrial DNA depletion syndrome
Species: Homo sapiens
Database: Alliance of Genome Resources disease annotations
Description: A mitochondrial metabolism disease that is characterized by significant reduction in mitochondrial DNA in affected tissues, resulting in impaired mtDNA-encoded protein synthesis and energy production in the affected tissues and organs.
Identifier: DOID:0070329
Synonyms: mitochondrial DNA depletion syndromes; mtDNA depletion syndrome
Parent terms: is a mitochondrial metabolism disease
Child terms with annotated genes: mitochondrial DNA depletion syndrome-21 (1); mitochondrial DNA depletion syndrome 16 (1); mitochondrial DNA depletion syndrome 16B (1); mitochondrial DNA depletion syndrome 17 (1); mitochondrial DNA depletion syndrome 18 (1); mitochondrial DNA depletion syndrome 19 (1); mitochondrial DNA depletion syndrome 20 (1); mitochondrial myopathy and ataxia (1); mitochondrial DNA depletion syndrome 3 (4); Alpers-Huttenlocher syndrome (2); mitochondrial DNA depletion syndrome 5 (1); mitochondrial DNA depletion syndrome 6 (3); mitochondrial DNA depletion syndrome 9 (1); mitochondrial DNA depletion syndrome 11 (1); mitochondrial DNA depletion syndrome 12a (1); mitochondrial DNA depletion syndrome 13 (1); Sengers syndrome (6); mitochondrial DNA depletion syndrome 12b (4); mitochondrial DNA depletion syndrome 14 (1); mitochondrial DNA depletion syndrome 15 (1); Mitochondrial DNA Depletion Syndrome, MNGIE Type (4); Mitochondrial DNA Depletion Syndrome, Myopathic Form (1); Mitochondrial DNA Depletion Syndrome, Hepatocerebral Form, Autosomal Recessive (1)
Evidence codes: IEA electronic annotation

Associated genes (3):
- MPV17 (mitochondrial inner membrane protein MPV17): implicated via orthology, IEA based on Mpv17 (Dme), mpv17 (Dre)
- SLC25A10 (solute carrier family 25 member 10): implicated via orthology, IEA based on DIC1 (Sce)
- TWNK (twinkle mtDNA helicase): implicated via orthology, IEA based on Twnk (Mmu)

Further genes annotated to more specific terms (26):
AGK, AQP4, DGUOK, FBXL4, GUK1, LIG3, MGME1, MPV17L, MPV17L2, MRM2, MSTO1, OPA1, POLG, POLG2, RRM2B, SLC25A21, SLC25A31, SLC25A4, SLC25A5, SLC25A6, SUCLA2, SUCLG1, TFAM, TIMM29, TK2,
TYMP
